Disease: alacrima, achalasia, and impaired intellectual development syndrome
Species: Rattus norvegicus
Database: Alliance of Genome Resources disease annotations
Description: A congenital disorder of glycosylation characterized by onset in infancy of alacrima, achalasia, and impaired intellectual development without adrenal insufficiency that has material basis in homozygous or compound heterozygous mutation in the GMPPA gene on chromosome 2q35.
Identifier: DOID:0112321
Synonyms: AAMR; ALACRIMA, ACHALASIA, AND INTELLECTUAL DISABILITY SYNDROME; alacrima, achalasia, and mental retardation syndrome; GMPPA-RELATED CONDITION
Parent terms: is a autosomal recessive disease; is a intellectual disability; is a syndrome; is a congenital disorder of glycosylation; is a Alacrima; is a Familial Esophageal Achalasia; is a Congenital Alacrima
Evidence codes: IEA electronic annotation

Associated genes (1):
- Gmppa (GDP-mannose pyrophosphorylase A): implicated via orthology, IEA based on GMPPA (Hsa), Gmppa (Mmu)
